Organism: Mus musculus
Source: TransmiR v3, ChIP-seq

Level 1: binding at a predicted promoter (137):
- mmu-mir-1900
- mmu-mir-6943
- mmu-mir-1946b
- mmu-mir-615
- mmu-mir-12186
- mmu-mir-6922
- mmu-mir-6539
- mmu-mir-6337
- mmu-mir-7062
- mmu-mir-3083b
- mmu-mir-672
- mmu-mir-7229
- mmu-mir-6369
- mmu-mir-3065
- mmu-mir-101c
- mmu-mir-8117
- mmu-mir-674
- mmu-mir-3074-2
- mmu-mir-5627
- mmu-mir-7088
- mmu-mir-187
- mmu-mir-592
- mmu-mir-688
- mmu-mir-1902
- mmu-mir-6927
- mmu-mir-5119
- mmu-mir-7215
- mmu-mir-12184
- mmu-mir-5615-1
- mmu-mir-330
- mmu-mir-7673
- mmu-mir-6546
- mmu-mir-203b
- mmu-mir-6376
- mmu-mir-675
- mmu-mir-219a-1
- mmu-mir-3962
- mmu-mir-5129
- mmu-mir-1942
- mmu-mir-695
- mmu-mir-5135
- mmu-mir-1271
- mmu-mir-6364
- mmu-mir-5104b
- mmu-mir-3099
- mmu-mir-12187
- mmu-mir-7218
- mmu-mir-8090
- mmu-mir-5136
- mmu-mir-12194
- mmu-mir-146b
- mmu-mir-759
- mmu-mir-6769b
- mmu-mir-5112
- mmu-mir-5126
- mmu-mir-3473c
- mmu-mir-12198
- mmu-mir-7217
- mmu-mir-5113
- mmu-mir-3059
- mmu-mir-1191b
- mmu-mir-5616
- mmu-mir-3086
- mmu-mir-8111
- mmu-mir-8120
- mmu-mir-6409
- mmu-mir-204
- mmu-mir-212
- mmu-mir-421
- mmu-mir-8105
- mmu-mir-7671
- mmu-mir-1932
- mmu-mir-701
- mmu-mir-3079
- mmu-mir-218-2
- mmu-mir-6917
- mmu-mir-718
- mmu-mir-7685
- mmu-mir-138-2
- mmu-mir-12185
- mmu-mir-12193
- mmu-mir-23b
- mmu-mir-1231
- mmu-mir-6537
- mmu-mir-466j
- mmu-mir-3057
- mmu-mir-1970c
- mmu-mir-1945
- mmu-mir-1970b
- mmu-mir-497b
- mmu-mir-12188
- mmu-mir-24-1
- mmu-mir-297a-1
- mmu-mir-107
- mmu-mir-126a
- mmu-mir-7012
- mmu-mir-484
- mmu-mir-5103
- mmu-mir-8109
- mmu-mir-7653
- mmu-mir-12180
- mmu-let-7j
- mmu-mir-12191
- mmu-mir-7055
- mmu-mir-196b
- mmu-mir-12201
- mmu-mir-12202
- mmu-mir-92b
- mmu-mir-6995
- mmu-mir-374b
- mmu-mir-7025
- mmu-mir-8099-1
- mmu-mir-7226
- mmu-mir-483
- mmu-mir-3073b
- mmu-mir-7658
- mmu-mir-6236
- mmu-mir-9-3
- mmu-mir-6921
- mmu-mir-7004
- mmu-mir-7001
- mmu-mir-6990
- mmu-mir-132
- mmu-mir-27b
- mmu-mir-6352
- mmu-mir-5620
- mmu-mir-1928
- mmu-mir-12197
- mmu-mir-5615-2
- mmu-mir-762
- mmu-mir-12196
- mmu-mir-12206
- mmu-mir-125b-1
- mmu-mir-682
- mmu-mir-7085
- mmu-mir-139
- mmu-mir-760

Level 2: binding at a promoter supported by high-throughput data (395):
mmu-mir-744, mmu-mir-8112, mmu-mir-30a, mmu-mir-7020, mmu-let-7a-2, mmu-mir-7046, mmu-mir-3473g, mmu-mir-6914, mmu-mir-6945, mmu-mir-3535, mmu-mir-7084, mmu-mir-7655, mmu-mir-3101, mmu-mir-6938, mmu-mir-7065, mmu-mir-6400, mmu-mir-6965, mmu-mir-692-1, mmu-mir-7073, mmu-mir-19a, mmu-mir-30d, mmu-mir-7651, mmu-mir-3112, mmu-mir-5624, mmu-mir-1934,
mmu-mir-7087, mmu-mir-3091, mmu-mir-546, mmu-mir-6538, mmu-mir-5101, mmu-mir-6976, mmu-mir-7024, mmu-mir-6402, mmu-mir-128-1, mmu-mir-1938, mmu-mir-3097, mmu-mir-5098, mmu-mir-3618, mmu-mir-30c-2, mmu-mir-6898, mmu-mir-6967-1, mmu-mir-3061, mmu-mir-6964, mmu-let-7a-1, mmu-mir-491, mmu-mir-5619, mmu-mir-1960, mmu-mir-7648, mmu-mir-8108, mmu-mir-7119,
mmu-mir-6942, mmu-mir-7646, mmu-mir-1933, mmu-mir-7051, mmu-mir-8094, mmu-mir-181b-1, mmu-mir-3569, mmu-mir-32, mmu-mir-7031, mmu-mir-7669, mmu-mir-6987, mmu-mir-6374, mmu-mir-3473e, mmu-mir-6975, mmu-mir-6989, mmu-mir-6966, mmu-mir-1894, mmu-mir-7667, mmu-mir-6896, mmu-mir-6960, mmu-mir-6967-2, mmu-mir-6977, mmu-mir-8098, mmu-mir-6928, mmu-mir-20a,
mmu-mir-7078, mmu-mir-6925, mmu-mir-1948, mmu-mir-5114, mmu-mir-5125, mmu-mir-7227, mmu-mir-872, mmu-mir-1982, mmu-mir-7663, mmu-mir-6951, mmu-mir-3473f, mmu-mir-6986, mmu-mir-5128, mmu-mir-5121, mmu-mir-7679, mmu-mir-6930, mmu-mir-7028, mmu-mir-1951, mmu-mir-3098, mmu-mir-7003, mmu-mir-1958, mmu-mir-7059, mmu-mir-7665, mmu-mir-694, mmu-mir-7661,
mmu-mir-7670, mmu-mir-17, mmu-mir-5100, mmu-mir-6901, mmu-mir-6929, mmu-mir-7116, mmu-mir-6932, mmu-mir-6947, mmu-mir-486b, mmu-mir-1931, mmu-mir-6399, mmu-mir-677, mmu-mir-1927, mmu-mir-7657, mmu-mir-6991, mmu-mir-339, mmu-mir-3084-2, mmu-mir-8101, mmu-mir-7664, mmu-mir-6998, mmu-mir-7a-1, mmu-mir-7017, mmu-mir-326, mmu-mir-345, mmu-mir-100,
mmu-mir-3095, mmu-mir-7027, mmu-mir-193a, mmu-mir-3066, mmu-mir-5617, mmu-mir-7052, mmu-mir-203, mmu-mir-7036a, mmu-mir-7061, mmu-mir-8092, mmu-mir-7036b, mmu-mir-33, mmu-mir-7225, mmu-let-7i, mmu-mir-3473d, mmu-mir-6952, mmu-mir-3960, mmu-mir-5130, mmu-mir-5623, mmu-mir-6946, mmu-mir-2861, mmu-mir-721, mmu-mir-706, mmu-mir-181a-1, mmu-mir-6970,
mmu-mir-99b, mmu-mir-6916, mmu-mir-7033, mmu-mir-3060, mmu-mir-652, mmu-let-7f-1, mmu-mir-7677, mmu-mir-145a, mmu-mir-103-1, mmu-mir-6900, mmu-mir-1893, mmu-mir-340, mmu-mir-7652, mmu-mir-92a-1, mmu-mir-5710, mmu-mir-320, mmu-mir-6516, mmu-mir-7038, mmu-mir-151, mmu-mir-7029, mmu-mir-7008, mmu-mir-18a, mmu-mir-6984, mmu-mir-5131, mmu-mir-7219,
mmu-mir-6912, mmu-mir-686, mmu-mir-6933, mmu-mir-6993, mmu-mir-1843a, mmu-mir-7682, mmu-mir-3082, mmu-mir-6992, mmu-mir-7063, mmu-mir-7674, mmu-mir-1191a, mmu-mir-6954, mmu-mir-7117, mmu-mir-7053, mmu-mir-5709, mmu-mir-6903, mmu-mir-7013, mmu-mir-7075, mmu-mir-7019, mmu-mir-877, mmu-mir-16-2, mmu-mir-6905, mmu-mir-1930, mmu-mir-3087, mmu-mir-6391,
mmu-mir-143, mmu-mir-7060, mmu-mir-425, mmu-mir-6994, mmu-mir-7647, mmu-mir-30c-1, mmu-mir-719, mmu-mir-210, mmu-mir-5133, mmu-mir-6919, mmu-mir-29b-2, mmu-mir-8093, mmu-mir-5046, mmu-mir-5122, mmu-mir-1957a, mmu-mir-7040, mmu-mir-7115, mmu-mir-5622, mmu-mir-704, mmu-mir-7037, mmu-mir-103-2, mmu-mir-1950, mmu-mir-3064, mmu-mir-702, mmu-mir-1966,
mmu-mir-1981, mmu-mir-7068, mmu-mir-6541, mmu-mir-1962, mmu-let-7e, mmu-mir-3971, mmu-mir-6962, mmu-mir-1896, mmu-mir-207, mmu-mir-1839, mmu-mir-93, mmu-mir-1955, mmu-mir-30e, mmu-mir-6997, mmu-mir-335, mmu-mir-7034, mmu-mir-185, mmu-mir-6371, mmu-mir-6931, mmu-mir-8114, mmu-mir-28a, mmu-mir-1943, mmu-mir-7042, mmu-mir-7064, mmu-mir-598,
mmu-mir-7002, mmu-mir-7067, mmu-mir-7089, mmu-mir-698, mmu-mir-761, mmu-mir-6963, mmu-mir-5618, mmu-mir-1898, mmu-mir-19b-1, mmu-mir-3103, mmu-mir-7650, mmu-mir-7666, mmu-mir-678, mmu-mir-6392, mmu-mir-7022, mmu-mir-6345, mmu-mir-1198, mmu-mir-152, mmu-mir-6988, mmu-mir-3076, mmu-mir-693, mmu-mir-7041, mmu-mir-9769, mmu-mir-6908, mmu-mir-101b,
mmu-mir-1936, mmu-mir-6937, mmu-mir-7081, mmu-mir-146a, mmu-mir-1983, mmu-mir-6971, mmu-mir-6909, mmu-mir-1892, mmu-mir-15a, mmu-mir-6936, mmu-mir-6948, mmu-mir-455, mmu-mir-1967, mmu-mir-7578, mmu-mir-219c, mmu-mir-7026, mmu-mir-16-1, mmu-mir-7231, mmu-mir-707, mmu-let-7g, mmu-mir-6359, mmu-mir-574, mmu-mir-8106, mmu-mir-1291, mmu-mir-8118,
mmu-mir-3474, mmu-mir-5106, mmu-mir-3077, mmu-mir-6999, mmu-mir-191, mmu-mir-186, mmu-mir-7015, mmu-mir-7092, mmu-mir-21a, mmu-mir-3092, mmu-mir-5621, mmu-mir-6958, mmu-mir-3084-1, mmu-mir-6907, mmu-mir-26a-2, mmu-mir-7090, mmu-mir-6959, mmu-mir-423, mmu-mir-6904, mmu-mir-155, mmu-mir-1192, mmu-mir-7000, mmu-mir-7243, mmu-mir-147, mmu-mir-7016,
mmu-mir-6335, mmu-mir-7224, mmu-mir-26b, mmu-mir-6955, mmu-mir-709, mmu-mir-7672, mmu-mir-5625, mmu-mir-7077, mmu-mir-29c, mmu-mir-6910, mmu-mir-7079, mmu-mir-7070, mmu-mir-6407, mmu-mir-6920, mmu-mir-7082, mmu-mir-7071, mmu-mir-5134, mmu-mir-3094, mmu-mir-148a, mmu-mir-5132, mmu-mir-106b, mmu-mir-15b, mmu-mir-125a, mmu-mir-1306, mmu-mir-1964,
mmu-mir-7238, mmu-mir-7021, mmu-mir-350, mmu-mir-199a-1, mmu-mir-3572, mmu-mir-1947, mmu-mir-8102, mmu-mir-5123, mmu-mir-6913, mmu-mir-6899, mmu-mir-361, mmu-mir-3102, mmu-mir-3069, mmu-let-7d, mmu-mir-6902, mmu-mir-1843b, mmu-mir-6979, mmu-mir-6968, mmu-mir-7069, mmu-mir-148b, mmu-mir-219b, mmu-mir-3075, mmu-mir-6897, mmu-mir-7009, mmu-mir-3068,
mmu-mir-8097, mmu-mir-7057, mmu-mir-7023, mmu-mir-6418, mmu-mir-6956, mmu-mir-7660, mmu-mir-343, mmu-mir-25, mmu-mir-697, mmu-mir-7237, mmu-mir-1190, mmu-mir-331, mmu-mir-1929, mmu-mir-7074, mmu-mir-7675, mmu-mir-8104, mmu-mir-2139, mmu-mir-6915, mmu-mir-466q, mmu-mir-301a

Transcription factor: Sumo2 (small ubiquitin-like modifier 2)
